proteasome regulatory particle binding
Rattus norvegicus, Gene Ontology annotations

Binding to a proteasome regulatory particle.

Identifier: GO:1904855
Synonyms: PA700-dependent proteasome activator binding
Parent terms: is a protein-containing complex binding
Aspect: molecular function
Evidence codes: IEA electronic annotation; ISO sequence orthology

Genes annotated directly (2):
- Ubxn1 (UBX domain protein 1): enables, ISO
- Ublcp1 (ubiquitin-like domain containing CTD phosphatase 1): enables, IEA; ISO
